GO term: nucleoside diphosphate phosphatase activity
Species: Arabidopsis thaliana
Database: Gene Ontology annotations
Description: Catalysis of the reaction: a nucleoside diphosphate + H2O = a nucleoside monophosphate + phosphate.
Identifier: GO:0017110
Synonyms: nucleoside diphosphatase activity; nucleoside-diphosphatase activity
Parent terms: is a pyrophosphatase activity
Child terms with annotated genes: GDP phosphatase activity (1); 8-oxo-dGDP phosphatase activity (3); UDP phosphatase activity (1)
Aspect: molecular function
Evidence codes: IBA biological aspect of ancestor; IDA direct assay

Genes annotated directly (1):
- NUDT7 (MutT/nudix family protein): enables, IDA PMID:17660350

Genes annotated directly: enables, IBA (7):
APY1 AT2G02970 AT1G14230 APY2 AT1G14240 AT1G14250 AT4G19180

Further genes annotated to more specific terms (3):
- NUDT20 (nudix hydrolase homolog 20)
- NUDX1 (nudix hydrolase 1)
- NUDT24 (nudix hydrolase homolog 24)
